Bcl3/NF-kappaB2 complex
Xenopus tropicalis, Gene Ontology annotations

A protein complex containing one Bcl protein and one or more copies of NF-kappaB2; formation of complexes of different stoichiometry depends on the Bcl3:NF-kappaB2 ratio, and allow Bcl3 to exert different regulatory effects on NF-kappaB2-dependent transcription.

Identifier: GO:0033257
Synonyms: Bcl3-p52 complex
Parent terms: is a I-kappaB/NF-kappaB complex
Aspect: cellular component
Evidence codes: IBA biological aspect of ancestor

Genes annotated directly (1):
- LOC100498424 (serine/threonine-protein phosphatase 6 regulatory ankyrin repeat subunit B): part of, IBA
